M1 macrophage:Brain
Homo sapiens, Enrichr library CellMarker Augmented 2021

Set type: marker genes of a cell type
Resource: http://biocc.hrbmu.edu.cn/CellMarker/

Genes (97):
TEN1, BCL3, OAZ1, JUNB, MGAT1, STX10, TREX1, FRMD8, ARSA, CARD19, RNASEK, TMEM219, EFHD2, LGALS1, MAP2K3, LRP10, COMMD5, LAMTOR4, TSSC4, CTDSP1, FBXW5, JOSD2, CYB561D2, SCAMP2, MVB12A,
SLC10A3, CAPG, SSNA1, DPP7, ATP6V0E1, VPS28, LMAN2, RRAS, NUDT22, CIB1, S100A11, PLIN3, ARPC4, GPR108, CHMP6, SNX17, TNIP2, NR1H2, NME3, TWF2, GUK1, ARPC1B, IFI35, S100A4, RHOG,
BLVRB, APRT, PSMB10, UNC93B1, SH3BGRL3, ZNF524, DUSP23, COPE, SHKBP1, IKBKG, AGTRAP, ZDHHC12, VASP, SLC61A1, TICAM1, MRPL54, RNH1, RGS19, TSPO, ELOVL1, PGLS, TEX264, WDR83OS, SHARPIN, ETHE1,
TAGLN2, SLC75A1, EMP3, RABAC1, TALDO1, MPG, PLP2, RNPEPL1, AGPAT2, TRADD, LAMTOR1, SERTAD1, TMEM179B, NAPRT, POLD4, TMEM256-PLSCR3, SCO2, GRN, SCAND1, ADGRE5, TCIRG1, MVP
